rhabdomyosarcoma
Homo sapiens, Harmonizome dataset HPO Gene-Disease Associations

Link: http://compbio.charite.de/hpoweb/showterm?id=HP:0002859
Set type: phenotype
Association: gene-phenotype associations by mapping disease genes to disease phenotypes
Measurement: association by data aggregation

Genes (13):
- BUB1B (BUB1 mitotic checkpoint serine/threonine kinase B)
- DICER1 (dicer 1, ribonuclease III)
- FOXO1 (forkhead box O1)
- HRAS (HRas proto-oncogene, GTPase)
- MLH1 (mutL homolog 1)
- MSH2 (mutS homolog 2)
- MSH6 (mutS homolog 6)
- NBN (nibrin)
- NF1 (neurofibromin 1)
- PAX3 (paired box 3)
- PAX7 (paired box 7)
- PMS2 (PMS1 homolog 2, mismatch repair system component)
- SLC67A1 (solute carrier family 67 member 1)
